# ZMAT4 (zinc finger matrin-type 4)

Organism: Homo sapiens
Source: ChEA3 tissue library, hematopoietic
Content: genes co-expressed with the factor in samples of this tissue

Co-expressed genes (300):
RP11-19H6.1, AARS1P1, CYP2A13, TRAPPC2P7, RP11-1299A16.1, USP9YP26, RP11-296L22.7, C10orf120, RP11-157B13.13, RP11-157B13.3, PARPBP, RP11-11N6.1, FAM170A, DEFB126, FBXO47, OR6C69P, RP11-497J7.4, CTD-2060F24.1, RP11-371E8.2, KRT18P7, FAM90A28P, SUN5, AK3P4, AC006548.26, DST,
IFNA14, AC006499.7, TRMT112P4, NANOGNBP2, SELENOV, COX17P1, ADCY10, RP11-967K21.2, PRELID3BP3, OR6C68, NXNL1, UGT2B29P, RP11-355I22.8, OR4L1, KRT18P55, MASP2, AC011043.2, AC011841.1, FKBP1AP2, MIX23P2, CNN2P8, LIPK, IL17A, RPS26P5, CTD-2230M5.3,
LL22NC03-123E1.5, RPL23AP80, RESP18, RBM22P3, MROH2A, RP11-160H12.3, RP11-240E2.2, TRBV6-2, AP4E1, EFCAB13, RP11-317P15.6, RPL17P35, MYH4, RP11-98E6.1, NBEAL1, IFNA7, OR4A13P, RP11-517P14.7, RP11-178C3.1, KRT8P2, CTC-498M16.3, HSD17B2, RP11-548K12.13, CTD-2011G17.1, MYH11,
UNC93B3, SFTPA2, CAMK1, RP13-395E19.2, OR13D2P, RPL18AP17, AC090625.1, SIGLEC28P, FRG2JP, TRAV8-6, STRA8, NKAIN4, ZNF396, AC002486.2, OR2B3, DIP2C-AS1, RNF148, RPL12P29, PHKBP1, TNPO1P1, SRPX2, TM4SF5, OR6C3, PDP1, RP11-504P24.3,
NTN3, EIF4A1P1, RP4-635E18.9, CTA-298G8.2, HNRNPA1P72, RP11-274B18.3, RPL32P26, RP11-269G24.7, CTB-23I7.2, RP5-933K21.2, GRAMD4P4, UNGP1, CACNG8, THSD4, RP11-744K17.3, SAR1AP4, FYB2, CNN2P10, OFD1P6Y, PNPLA5, SHCBP1L, OR5H8, DEFB4B, CTAGE1, OR10R1P,
NKX2-4, AC093724.2, TRMT61A, NHSL1, CTRB2, LSM3P2, RP11-121C6.4, SLC35E3, TSPY14P, MED6, MARK2P13, FAM181B, AKR1B1P7, MIGA1, TIGD6, SLCO1A2, PTGES3P1, IFNA10, TRAV29DV5, PRAMEF9, ZNF571, ARHGEF35, AC114812.9, SERAC1, CLRN1,
RP11-17M15.4, SCN11A, RP3-449O17.1, ERVMER34-1, RP1-27O5.3, AC068522.4, GPR173, ECT2L, RPS15AP3, CMC2, RP1-130L23.1, ERICH4, RALGAPA1P1, CTAGE15, GALR1, TFPI, RBBP8NL, RPL21P109, FBXO31, RP11-369K17.2, DIMT1, BMS1P19, MYOCD, CPXM2, KIF2A,
RP11-681L4.2, RP11-73B8.2, GPANK1, ANKS4B, NEBL, ZC3H12D, KRT76, OR2L8, TMEM134, DAW1, SEC14L3, OR6C65, FLRT2, HNRNPA1P7, ZNG1A, TMEM212, CHAF1B, RP11-350J20.9, C2orf81, RPS7P6, NME1P1, MYH13, RP11-767L7.2, STK17A, CYP2C9,
TMEM67, OR4K16P, RAB10, RP11-120I21.3, CDH12P1, CDH12P3, RP11-974F13, AFG1L, RNASEH1P2, C8orf34, CTD-2062A1.2, CDC42EP3P1, FAM120B, TRIM51CP, OR2J3, USP9YP36, PLCL2, FUNDC2P3, DOC2A, MOSPD2, HNRNPA1P1, ZNF767P, SERBP1P3, COP1P1, ALG9,
PIK3C2G, MRPS5P3, CACNB3, PROSER3, RPS4XP5, SPATA6L, OR9A1P, CTD-2245F17.3, IFNA13, HES2, UNC45B, FSCB, VGLL3, SLC7A9, PPP2R3B, UGT2B7, PPIL6, OR6K2, IL1RAP, NBPF15, TRIM16L, MTND2P19, SLC5A4, PCSK5, OR2T8,
TEDC2, HACD3, HAUS8, RP11-354K4.1, AP1M2, SLC5A8, SCD5, CCDC83, BEST1, GMFBP1, NIT1, LRRFIP2, UVRAG, RP11-368M16.3, KCNH6, ZNF470, HHAT, LTO1, SLC22A14, ZNF195, KRTAP24-1, FAM106A, RP11-325O24.2, IFI35, C9orf50,
RBPJL, RP11-643N23.1, SSMEM1, CFAP54, RP3-511B24.5, SPAG17, ZBTB8A, ZNF560, KCNA7, PMS1, RP11-266I3.1, RYR2, RPL10P15, PCDH15, CEMIP2, SLC35D2, DCTN3, SLC9A9, TNFRSF21, SKA1, RBM20, ZDHHC13, KRT18P6, RP11-551L14.4, DET1
